Organism: Mus musculus
Source: miEAA, GO Annotations indirect mature

microRNAs (20):
- mmu-miR-136-5p
- mmu-miR-19b-3p
- mmu-miR-1b-5p
- mmu-miR-297b-3p
- mmu-miR-30e-5p
- mmu-miR-329-3p
- mmu-miR-362-3p
- mmu-miR-425-5p
- mmu-miR-466a-3p
- mmu-miR-466b-3p
- mmu-miR-466c-3p
- mmu-miR-466d-3p
- mmu-miR-466e-3p
- mmu-miR-466f-3p
- mmu-miR-466i-3p
- mmu-miR-466m-3p
- mmu-miR-466o-3p
- mmu-miR-466p-3p
- mmu-miR-467g
- mmu-miR-694

microRNA set: L-tryptophan transmembrane transporter activity (GO:0015196)
